GO term: glycoprotein 6-alpha-L-fucosyltransferase activity
Species: Macaca mulatta
Database: Gene Ontology annotations
Description: Catalysis of the reaction: N(4)-{N-acetyl-beta-D-glucosaminyl-(1->2)-alpha-D-mannosyl-(1->3)-[N-acetyl-beta-D-glucosaminyl-(1->2)-alpha-D-mannosyl-(1->6)]-beta-D-mannosyl-(1->4)-N-acetyl-beta-D-glucosaminyl-(1->4)-N-acetyl-beta-D-glucosaminyl}-L-asparagine + GDP-L-fucose = N(4)-{N-acetyl-beta-D-glucosaminyl-(1->2)-alpha-D-mannosyl-(1->3)-[N-acetyl-beta-D-glucosaminyl-(1->2)-alpha-D-mannosyl-(1->6)]-beta-D-mannosyl-(1->4)-N-acetyl-beta-D-glucosaminyl-(1->4)-[alpha-L-fucosyl-(1->6)]-N-acetyl-beta-D-glucosaminyl}asparagine + GDP + H+.
Identifier: GO:0008424
Parent terms: is a alpha-(1->6)-fucosyltransferase activity; is a catalytic activity, acting on a glycoprotein
Aspect: molecular function
Evidence codes: IEA electronic annotation

Genes annotated directly (1):
- FUT8 (fucosyltransferase 8): enables, IEA
